Organism: Homo sapiens
Source: miEAA, GO Annotations indirect mature

microRNAs (1291):
hsa-let-7a-2-3p hsa-let-7a-3p hsa-let-7a-5p hsa-let-7b-3p hsa-let-7b-5p hsa-let-7c-3p hsa-let-7c-5p hsa-let-7d-3p hsa-let-7d-5p hsa-let-7e-5p hsa-let-7f-1-3p hsa-let-7f-2-3p hsa-let-7f-5p hsa-let-7g-3p hsa-let-7g-5p hsa-let-7i-5p hsa-miR-1-3p hsa-miR-100-3p hsa-miR-100-5p hsa-miR-101-3p hsa-miR-103a-3p hsa-miR-106a-3p hsa-miR-106a-5p hsa-miR-106b-3p hsa-miR-106b-5p
hsa-miR-107 hsa-miR-10a-5p hsa-miR-10b-5p hsa-miR-1179 hsa-miR-1182 hsa-miR-1183 hsa-miR-1185-1-3p hsa-miR-1185-2-3p hsa-miR-1199-3p hsa-miR-1199-5p hsa-miR-1205 hsa-miR-1207-5p hsa-miR-122-5p hsa-miR-1225-5p hsa-miR-1227-3p hsa-miR-1229-3p hsa-miR-1229-5p hsa-miR-122b-3p hsa-miR-122b-5p hsa-miR-1236-3p hsa-miR-1236-5p hsa-miR-1238-3p hsa-miR-124-3p hsa-miR-1245a hsa-miR-1252-3p
hsa-miR-1252-5p hsa-miR-1255a hsa-miR-1255b-2-3p hsa-miR-1255b-5p hsa-miR-1257 hsa-miR-125a-3p hsa-miR-125a-5p hsa-miR-125b-2-3p hsa-miR-125b-5p hsa-miR-126-5p hsa-miR-1260b hsa-miR-1264 hsa-miR-1265 hsa-miR-1266-5p hsa-miR-1267 hsa-miR-127-5p hsa-miR-1271-3p hsa-miR-1272 hsa-miR-1273h-5p hsa-miR-1275 hsa-miR-1276 hsa-miR-1277-5p hsa-miR-1279 hsa-miR-128-3p hsa-miR-1285-3p
hsa-miR-1285-5p hsa-miR-1286 hsa-miR-129-5p hsa-miR-1291 hsa-miR-1292-3p hsa-miR-1292-5p hsa-miR-1295b-5p hsa-miR-1296-5p hsa-miR-1299 hsa-miR-1301-3p hsa-miR-1303 hsa-miR-1304-3p hsa-miR-1305 hsa-miR-1307-3p hsa-miR-130a-3p hsa-miR-130a-5p hsa-miR-130b-3p hsa-miR-130b-5p hsa-miR-132-3p hsa-miR-1321 hsa-miR-1322 hsa-miR-1323 hsa-miR-133b hsa-miR-134-3p hsa-miR-134-5p
hsa-miR-1343-3p hsa-miR-1343-5p hsa-miR-135a-5p hsa-miR-135b-3p hsa-miR-135b-5p hsa-miR-136-5p hsa-miR-137-3p hsa-miR-138-2-3p hsa-miR-138-5p hsa-miR-139-3p hsa-miR-139-5p hsa-miR-140-3p hsa-miR-141-3p hsa-miR-141-5p hsa-miR-142-3p hsa-miR-142-5p hsa-miR-143-5p hsa-miR-144-3p hsa-miR-145-3p hsa-miR-1468-3p hsa-miR-148a-3p hsa-miR-148a-5p hsa-miR-148b-3p hsa-miR-149-3p hsa-miR-149-5p
hsa-miR-150-5p hsa-miR-152-3p hsa-miR-153-5p hsa-miR-1537-5p hsa-miR-155-3p hsa-miR-155-5p hsa-miR-15a-5p hsa-miR-15b-3p hsa-miR-15b-5p hsa-miR-16-1-3p hsa-miR-16-5p hsa-miR-17-3p hsa-miR-17-5p hsa-miR-181a-5p hsa-miR-181b-2-3p hsa-miR-181b-3p hsa-miR-181b-5p hsa-miR-181c-5p hsa-miR-181d-5p hsa-miR-182-5p hsa-miR-1827 hsa-miR-183-3p hsa-miR-183-5p hsa-miR-185-5p hsa-miR-186-3p
hsa-miR-186-5p hsa-miR-187-5p hsa-miR-188-5p hsa-miR-18a-3p hsa-miR-18a-5p hsa-miR-18b-5p hsa-miR-1908-3p hsa-miR-1908-5p hsa-miR-1909-3p hsa-miR-190a-3p hsa-miR-190a-5p hsa-miR-190b-5p hsa-miR-1910-3p hsa-miR-1910-5p hsa-miR-1911-3p hsa-miR-1912-3p hsa-miR-1914-3p hsa-miR-1915-3p hsa-miR-192-3p hsa-miR-192-5p hsa-miR-193b-3p hsa-miR-194-3p hsa-miR-194-5p hsa-miR-195-5p hsa-miR-196a-5p
hsa-miR-196b-5p hsa-miR-197-3p hsa-miR-1976 hsa-miR-199a-3p hsa-miR-199a-5p hsa-miR-199b-5p hsa-miR-19a-3p hsa-miR-19b-3p hsa-miR-200a-3p hsa-miR-200b-3p hsa-miR-200c-3p hsa-miR-202-3p hsa-miR-202-5p hsa-miR-203a-3p hsa-miR-203a-5p hsa-miR-203b-3p hsa-miR-204-3p hsa-miR-204-5p hsa-miR-205-3p hsa-miR-206 hsa-miR-208a-3p hsa-miR-208a-5p hsa-miR-208b-3p hsa-miR-208b-5p hsa-miR-20a-5p
hsa-miR-20b-3p hsa-miR-20b-5p hsa-miR-21-3p hsa-miR-21-5p hsa-miR-210-3p hsa-miR-210-5p hsa-miR-211-3p hsa-miR-211-5p hsa-miR-2113 hsa-miR-2114-3p hsa-miR-2114-5p hsa-miR-2116-3p hsa-miR-214-3p hsa-miR-214-5p hsa-miR-215-5p hsa-miR-216a-3p hsa-miR-216a-5p hsa-miR-218-2-3p hsa-miR-218-5p hsa-miR-219a-2-3p hsa-miR-219a-5p hsa-miR-219b-3p hsa-miR-22-5p hsa-miR-221-3p hsa-miR-221-5p
hsa-miR-222-3p hsa-miR-222-5p hsa-miR-223-3p hsa-miR-223-5p hsa-miR-224-5p hsa-miR-2276-5p hsa-miR-2277-3p hsa-miR-2355-3p hsa-miR-2355-5p hsa-miR-2392 hsa-miR-23a-3p hsa-miR-23b-3p hsa-miR-23c hsa-miR-24-3p hsa-miR-2467-3p hsa-miR-25-3p hsa-miR-25-5p hsa-miR-26a-1-3p hsa-miR-26a-2-3p hsa-miR-26b-5p hsa-miR-27a-3p hsa-miR-27b-3p hsa-miR-27b-5p hsa-miR-296-3p hsa-miR-297
hsa-miR-298 hsa-miR-29a-5p hsa-miR-29b-2-5p hsa-miR-29c-5p hsa-miR-300 hsa-miR-301a-3p hsa-miR-301b-3p hsa-miR-302a-3p hsa-miR-302a-5p hsa-miR-302b-3p hsa-miR-302c-3p hsa-miR-302c-5p hsa-miR-302d-3p hsa-miR-302e hsa-miR-302f hsa-miR-3064-3p hsa-miR-3064-5p hsa-miR-3074-5p hsa-miR-30a-3p hsa-miR-30a-5p hsa-miR-30b-3p hsa-miR-30b-5p hsa-miR-30c-1-3p hsa-miR-30c-2-3p hsa-miR-30c-5p
hsa-miR-30d-3p hsa-miR-30d-5p hsa-miR-30e-3p hsa-miR-30e-5p hsa-miR-31-3p hsa-miR-31-5p hsa-miR-3116 hsa-miR-3118 hsa-miR-3120-3p hsa-miR-3121-3p hsa-miR-3122 hsa-miR-3124-3p hsa-miR-3125 hsa-miR-3126-5p hsa-miR-3127-3p hsa-miR-3127-5p hsa-miR-3129-3p hsa-miR-3130-5p hsa-miR-3133 hsa-miR-3135b hsa-miR-3136-3p hsa-miR-3137 hsa-miR-3140-3p hsa-miR-3141 hsa-miR-3143
hsa-miR-3149 hsa-miR-3150a-3p hsa-miR-3150b-3p hsa-miR-3151-5p hsa-miR-3153 hsa-miR-3154 hsa-miR-3156-5p hsa-miR-3157-5p hsa-miR-3160-3p hsa-miR-3160-5p hsa-miR-3161 hsa-miR-3163 hsa-miR-3164 hsa-miR-3167 hsa-miR-3169 hsa-miR-3171 hsa-miR-3173-5p hsa-miR-3174 hsa-miR-3175 hsa-miR-3176 hsa-miR-3177-5p hsa-miR-3179 hsa-miR-3180-5p hsa-miR-3183 hsa-miR-3184-3p
hsa-miR-3184-5p hsa-miR-3187-5p hsa-miR-3189-3p hsa-miR-3190-5p hsa-miR-3191-5p hsa-miR-3192-5p hsa-miR-3194-5p hsa-miR-3196 hsa-miR-3199 hsa-miR-32-3p hsa-miR-32-5p hsa-miR-3201 hsa-miR-3202 hsa-miR-320a-3p hsa-miR-323a-3p hsa-miR-323a-5p hsa-miR-324-3p hsa-miR-324-5p hsa-miR-326 hsa-miR-328-3p hsa-miR-328-5p hsa-miR-329-3p hsa-miR-329-5p hsa-miR-330-3p hsa-miR-330-5p
hsa-miR-331-3p hsa-miR-331-5p hsa-miR-335-3p hsa-miR-335-5p hsa-miR-337-3p hsa-miR-338-5p hsa-miR-339-5p hsa-miR-33a-3p hsa-miR-340-3p hsa-miR-340-5p hsa-miR-342-3p hsa-miR-345-5p hsa-miR-346 hsa-miR-34a-5p hsa-miR-34b-3p hsa-miR-34c-3p hsa-miR-34c-5p hsa-miR-3529-3p hsa-miR-3529-5p hsa-miR-3606-3p hsa-miR-3606-5p hsa-miR-3609 hsa-miR-361-3p hsa-miR-361-5p hsa-miR-3611
hsa-miR-3612 hsa-miR-3613-3p hsa-miR-3613-5p hsa-miR-3614-3p hsa-miR-3616-5p hsa-miR-3619-5p hsa-miR-362-3p hsa-miR-362-5p hsa-miR-363-3p hsa-miR-363-5p hsa-miR-3646 hsa-miR-3648 hsa-miR-3650 hsa-miR-3652 hsa-miR-365a-3p hsa-miR-3662 hsa-miR-3664-3p hsa-miR-3664-5p hsa-miR-3665 hsa-miR-3666 hsa-miR-3667-3p hsa-miR-367-3p hsa-miR-367-5p hsa-miR-3671 hsa-miR-3674
hsa-miR-3677-5p hsa-miR-3678-3p hsa-miR-3679-3p hsa-miR-3680-3p hsa-miR-3680-5p hsa-miR-3681-3p hsa-miR-3685 hsa-miR-3688-5p hsa-miR-3689a-3p hsa-miR-3689a-5p hsa-miR-3689b-3p hsa-miR-3689b-5p hsa-miR-3689c hsa-miR-3689d hsa-miR-3689e hsa-miR-3689f hsa-miR-369-3p hsa-miR-3691-3p hsa-miR-370-3p hsa-miR-3714 hsa-miR-371a-5p hsa-miR-371b-5p hsa-miR-372-3p hsa-miR-372-5p hsa-miR-373-3p
hsa-miR-373-5p hsa-miR-374a-5p hsa-miR-374b-3p hsa-miR-374b-5p hsa-miR-374c-3p hsa-miR-375-3p hsa-miR-376a-5p hsa-miR-376c-3p hsa-miR-377-3p hsa-miR-377-5p hsa-miR-378a-3p hsa-miR-379-5p hsa-miR-381-3p hsa-miR-383-5p hsa-miR-384 hsa-miR-3910 hsa-miR-3911 hsa-miR-3912-5p hsa-miR-3913-5p hsa-miR-3916 hsa-miR-3918 hsa-miR-3919 hsa-miR-3922-3p hsa-miR-3922-5p hsa-miR-3924
hsa-miR-3925-5p hsa-miR-3926 hsa-miR-3927-3p hsa-miR-3928-5p hsa-miR-3929 hsa-miR-3934-3p hsa-miR-3936 hsa-miR-3941 hsa-miR-3942-3p hsa-miR-3942-5p hsa-miR-3944-5p hsa-miR-3960 hsa-miR-3978 hsa-miR-410-3p hsa-miR-411-5p hsa-miR-412-3p hsa-miR-421 hsa-miR-423-3p hsa-miR-423-5p hsa-miR-424-5p hsa-miR-4252 hsa-miR-4254 hsa-miR-4257 hsa-miR-4261 hsa-miR-4262
hsa-miR-4263 hsa-miR-4267 hsa-miR-4268 hsa-miR-4270 hsa-miR-4271 hsa-miR-4274 hsa-miR-4275 hsa-miR-4276 hsa-miR-4278 hsa-miR-4279 hsa-miR-4282 hsa-miR-4284 hsa-miR-4287 hsa-miR-4289 hsa-miR-429 hsa-miR-4292 hsa-miR-4293 hsa-miR-4295 hsa-miR-4297 hsa-miR-4302 hsa-miR-4303 hsa-miR-4306 hsa-miR-4307 hsa-miR-4308 hsa-miR-431-5p
hsa-miR-4310 hsa-miR-4311 hsa-miR-4314 hsa-miR-4318 hsa-miR-4319 hsa-miR-432-3p hsa-miR-4324 hsa-miR-4325 hsa-miR-4328 hsa-miR-433-3p hsa-miR-4330 hsa-miR-4420 hsa-miR-4421 hsa-miR-4422 hsa-miR-4423-5p hsa-miR-4424 hsa-miR-4428 hsa-miR-4430 hsa-miR-4432 hsa-miR-4433a-3p hsa-miR-4433b-3p hsa-miR-4434 hsa-miR-4435 hsa-miR-4436a hsa-miR-4436b-3p
hsa-miR-4438 hsa-miR-4440 hsa-miR-4441 hsa-miR-4444 hsa-miR-4445-5p hsa-miR-4446-3p hsa-miR-4447 hsa-miR-4448 hsa-miR-4452 hsa-miR-4455 hsa-miR-4457 hsa-miR-4458 hsa-miR-4467 hsa-miR-4469 hsa-miR-4471 hsa-miR-4472 hsa-miR-4473 hsa-miR-4475 hsa-miR-4476 hsa-miR-4477a hsa-miR-4477b hsa-miR-4478 hsa-miR-448 hsa-miR-4480 hsa-miR-4482-3p
hsa-miR-4482-5p hsa-miR-4485-5p hsa-miR-4495 hsa-miR-4496 hsa-miR-449a hsa-miR-449b-3p hsa-miR-449b-5p hsa-miR-4500 hsa-miR-4505 hsa-miR-4506 hsa-miR-4508 hsa-miR-450a-1-3p hsa-miR-450b-5p hsa-miR-4510 hsa-miR-4516 hsa-miR-4517 hsa-miR-4518 hsa-miR-451b hsa-miR-452-3p hsa-miR-4521 hsa-miR-4522 hsa-miR-4523 hsa-miR-4524a-3p hsa-miR-4524a-5p hsa-miR-4524b-3p
hsa-miR-4524b-5p hsa-miR-4525 hsa-miR-4528 hsa-miR-4530 hsa-miR-4531 hsa-miR-4533 hsa-miR-4537 hsa-miR-454-3p hsa-miR-455-3p hsa-miR-4632-3p hsa-miR-4632-5p hsa-miR-4635 hsa-miR-4639-3p hsa-miR-4641 hsa-miR-4643 hsa-miR-4644 hsa-miR-4645-3p hsa-miR-4646-3p hsa-miR-4646-5p hsa-miR-4649-3p hsa-miR-4651 hsa-miR-4652-5p hsa-miR-4653-3p hsa-miR-4659a-3p hsa-miR-4659a-5p
hsa-miR-4659b-3p hsa-miR-4659b-5p hsa-miR-466 hsa-miR-4660 hsa-miR-4665-5p hsa-miR-4666a-3p hsa-miR-4666b hsa-miR-4668-3p hsa-miR-4668-5p hsa-miR-4670-3p hsa-miR-4671-3p hsa-miR-4672 hsa-miR-4675 hsa-miR-4682 hsa-miR-4684-5p hsa-miR-4685-3p hsa-miR-4685-5p hsa-miR-4688 hsa-miR-4690-3p hsa-miR-4690-5p hsa-miR-4691-5p hsa-miR-4693-5p hsa-miR-4694-3p hsa-miR-4695-5p hsa-miR-4696
hsa-miR-4697-3p hsa-miR-4698 hsa-miR-4699-5p hsa-miR-4700-3p hsa-miR-4703-5p hsa-miR-4704-3p hsa-miR-4707-3p hsa-miR-4708-3p hsa-miR-4709-3p hsa-miR-4711-3p hsa-miR-4711-5p hsa-miR-4712-3p hsa-miR-4713-5p hsa-miR-4714-3p hsa-miR-4715-3p hsa-miR-4716-3p hsa-miR-4716-5p hsa-miR-4719 hsa-miR-4720-3p hsa-miR-4722-3p hsa-miR-4722-5p hsa-miR-4723-3p hsa-miR-4723-5p hsa-miR-4724-5p hsa-miR-4725-3p
hsa-miR-4726-3p hsa-miR-4727-5p hsa-miR-4728-3p hsa-miR-4728-5p hsa-miR-4731-3p hsa-miR-4731-5p hsa-miR-4732-3p hsa-miR-4732-5p hsa-miR-4735-3p hsa-miR-4735-5p hsa-miR-4736 hsa-miR-4738-5p hsa-miR-4739 hsa-miR-4740-3p hsa-miR-4741 hsa-miR-4742-3p hsa-miR-4743-5p hsa-miR-4747-3p hsa-miR-4747-5p hsa-miR-4753-3p hsa-miR-4756-5p hsa-miR-4760-5p hsa-miR-4761-3p hsa-miR-4762-5p hsa-miR-4763-3p
hsa-miR-4764-5p hsa-miR-4766-5p hsa-miR-4768-3p hsa-miR-4768-5p hsa-miR-4769-3p hsa-miR-4772-3p hsa-miR-4772-5p hsa-miR-4773 hsa-miR-4775 hsa-miR-4778-3p hsa-miR-4779 hsa-miR-4780 hsa-miR-4782-3p hsa-miR-4782-5p hsa-miR-4783-3p hsa-miR-4783-5p hsa-miR-4784 hsa-miR-4785 hsa-miR-4786-3p hsa-miR-4786-5p hsa-miR-4789-3p hsa-miR-4789-5p hsa-miR-4791 hsa-miR-4793-3p hsa-miR-4794
hsa-miR-4795-3p hsa-miR-4796-3p hsa-miR-4798-3p hsa-miR-4801 hsa-miR-4802-3p hsa-miR-4802-5p hsa-miR-4803 hsa-miR-4804-3p hsa-miR-483-3p hsa-miR-483-5p hsa-miR-484 hsa-miR-485-5p hsa-miR-486-3p hsa-miR-486-5p hsa-miR-488-3p hsa-miR-488-5p hsa-miR-490-3p hsa-miR-490-5p hsa-miR-491-3p hsa-miR-491-5p hsa-miR-493-3p hsa-miR-493-5p hsa-miR-495-5p hsa-miR-496 hsa-miR-497-3p
hsa-miR-497-5p hsa-miR-499a-5p hsa-miR-5000-3p hsa-miR-5004-3p hsa-miR-5008-3p hsa-miR-500a-3p hsa-miR-500a-5p hsa-miR-500b-5p hsa-miR-501-5p hsa-miR-5010-5p hsa-miR-5011-3p hsa-miR-5011-5p hsa-miR-502-5p hsa-miR-503-3p hsa-miR-503-5p hsa-miR-504-3p hsa-miR-5047 hsa-miR-505-3p hsa-miR-506-3p hsa-miR-507 hsa-miR-508-3p hsa-miR-508-5p hsa-miR-5088-3p hsa-miR-5089-3p hsa-miR-5089-5p
hsa-miR-5090 hsa-miR-5093 hsa-miR-510-3p hsa-miR-511-3p hsa-miR-511-5p hsa-miR-512-3p hsa-miR-512-5p hsa-miR-513a-3p hsa-miR-513a-5p hsa-miR-513b-5p hsa-miR-513c-3p hsa-miR-513c-5p hsa-miR-514a-3p hsa-miR-514b-3p hsa-miR-514b-5p hsa-miR-515-5p hsa-miR-516a-3p hsa-miR-516b-3p hsa-miR-516b-5p hsa-miR-5186 hsa-miR-5189-5p hsa-miR-518c-5p hsa-miR-5190 hsa-miR-5192 hsa-miR-5193
hsa-miR-5194 hsa-miR-5196-5p hsa-miR-5197-5p hsa-miR-519a-3p hsa-miR-519b-3p hsa-miR-519c-3p hsa-miR-519d-3p hsa-miR-519d-5p hsa-miR-519e-5p hsa-miR-520a-3p hsa-miR-520a-5p hsa-miR-520b-3p hsa-miR-520c-3p hsa-miR-520d-3p hsa-miR-520d-5p hsa-miR-520e-3p hsa-miR-520f-3p hsa-miR-520g-3p hsa-miR-520h hsa-miR-524-3p hsa-miR-524-5p hsa-miR-525-3p hsa-miR-525-5p hsa-miR-526b-3p hsa-miR-539-5p
hsa-miR-541-3p hsa-miR-541-5p hsa-miR-542-3p hsa-miR-544b hsa-miR-548a-3p hsa-miR-548a-5p hsa-miR-548aa hsa-miR-548ab hsa-miR-548ac hsa-miR-548ad-5p hsa-miR-548ae-3p hsa-miR-548ae-5p hsa-miR-548ag hsa-miR-548ah-3p hsa-miR-548ah-5p hsa-miR-548aj-3p hsa-miR-548aj-5p hsa-miR-548ak hsa-miR-548am-3p hsa-miR-548am-5p hsa-miR-548an hsa-miR-548ao-5p hsa-miR-548ap-3p hsa-miR-548ap-5p hsa-miR-548aq-3p
hsa-miR-548aq-5p hsa-miR-548ar-3p hsa-miR-548ar-5p hsa-miR-548as-3p hsa-miR-548as-5p hsa-miR-548at-3p hsa-miR-548at-5p hsa-miR-548au-3p hsa-miR-548au-5p hsa-miR-548av-5p hsa-miR-548aw hsa-miR-548ax hsa-miR-548ay-3p hsa-miR-548ay-5p hsa-miR-548az-3p hsa-miR-548az-5p hsa-miR-548b-5p hsa-miR-548bb-3p hsa-miR-548bb-5p hsa-miR-548c-3p hsa-miR-548c-5p hsa-miR-548d-3p hsa-miR-548d-5p hsa-miR-548e-3p hsa-miR-548e-5p
hsa-miR-548f-3p hsa-miR-548f-5p hsa-miR-548g-5p hsa-miR-548h-3p hsa-miR-548h-5p hsa-miR-548i hsa-miR-548j-3p hsa-miR-548j-5p hsa-miR-548k hsa-miR-548m hsa-miR-548n hsa-miR-548o-3p hsa-miR-548o-5p hsa-miR-548q hsa-miR-548s hsa-miR-548t-3p hsa-miR-548t-5p hsa-miR-548v hsa-miR-548w hsa-miR-548x-3p hsa-miR-548x-5p hsa-miR-548y hsa-miR-548z hsa-miR-550a-3-5p hsa-miR-550a-5p
hsa-miR-550b-2-5p hsa-miR-551b-5p hsa-miR-552-5p hsa-miR-555 hsa-miR-557 hsa-miR-5571-5p hsa-miR-5581-5p hsa-miR-5582-3p hsa-miR-5582-5p hsa-miR-5583-3p hsa-miR-5583-5p hsa-miR-5584-3p hsa-miR-5584-5p hsa-miR-5585-5p hsa-miR-5587-5p hsa-miR-5588-3p hsa-miR-5589-5p hsa-miR-559 hsa-miR-5590-3p hsa-miR-561-3p hsa-miR-562 hsa-miR-567 hsa-miR-568 hsa-miR-5680 hsa-miR-5681a
hsa-miR-5685 hsa-miR-5690 hsa-miR-5692a hsa-miR-5692b hsa-miR-5692c hsa-miR-5693 hsa-miR-5695 hsa-miR-5698 hsa-miR-5699-3p hsa-miR-570-3p hsa-miR-5701 hsa-miR-5702 hsa-miR-5703 hsa-miR-5706 hsa-miR-573 hsa-miR-574-5p hsa-miR-576-5p hsa-miR-577 hsa-miR-5787 hsa-miR-579-3p hsa-miR-580-3p hsa-miR-580-5p hsa-miR-582-5p hsa-miR-583 hsa-miR-584-5p
hsa-miR-586 hsa-miR-587 hsa-miR-590-3p hsa-miR-590-5p hsa-miR-592 hsa-miR-593-3p hsa-miR-593-5p hsa-miR-600 hsa-miR-603 hsa-miR-604 hsa-miR-605-3p hsa-miR-607 hsa-miR-6076 hsa-miR-6077 hsa-miR-6078 hsa-miR-608 hsa-miR-6086 hsa-miR-612 hsa-miR-6124 hsa-miR-6125 hsa-miR-6126 hsa-miR-6127 hsa-miR-6129 hsa-miR-613 hsa-miR-6130
hsa-miR-6133 hsa-miR-6134 hsa-miR-615-3p hsa-miR-616-5p hsa-miR-6165 hsa-miR-619-3p hsa-miR-619-5p hsa-miR-622 hsa-miR-623 hsa-miR-624-3p hsa-miR-625-5p hsa-miR-627-3p hsa-miR-627-5p hsa-miR-628-5p hsa-miR-629-3p hsa-miR-633 hsa-miR-635 hsa-miR-636 hsa-miR-637 hsa-miR-642a-3p hsa-miR-642a-5p hsa-miR-642b-3p hsa-miR-645 hsa-miR-646 hsa-miR-647
hsa-miR-649 hsa-miR-6499-3p hsa-miR-650 hsa-miR-6501-5p hsa-miR-6502-3p hsa-miR-6503-3p hsa-miR-6504-3p hsa-miR-6504-5p hsa-miR-6505-5p hsa-miR-6506-5p hsa-miR-6509-5p hsa-miR-651-3p hsa-miR-6510-3p hsa-miR-6510-5p hsa-miR-6511a-3p hsa-miR-6511a-5p hsa-miR-6511b-3p hsa-miR-6512-3p hsa-miR-6512-5p hsa-miR-6513-5p hsa-miR-6514-3p hsa-miR-6514-5p hsa-miR-6515-3p hsa-miR-6516-5p hsa-miR-652-5p
hsa-miR-653-3p hsa-miR-654-3p hsa-miR-654-5p hsa-miR-657 hsa-miR-658 hsa-miR-659-5p hsa-miR-660-5p hsa-miR-661 hsa-miR-663a hsa-miR-664a-3p hsa-miR-664a-5p hsa-miR-664b-3p hsa-miR-665 hsa-miR-668-3p hsa-miR-670-3p hsa-miR-670-5p hsa-miR-671-5p hsa-miR-6715a-3p hsa-miR-6715b-3p hsa-miR-6716-5p hsa-miR-6720-5p hsa-miR-6721-5p hsa-miR-6722-3p hsa-miR-6727-3p hsa-miR-6727-5p
hsa-miR-6730-5p hsa-miR-6731-5p hsa-miR-6732-3p hsa-miR-6732-5p hsa-miR-6733-5p hsa-miR-6734-3p hsa-miR-6734-5p hsa-miR-6735-3p hsa-miR-6735-5p hsa-miR-6736-3p hsa-miR-6737-3p hsa-miR-6738-5p hsa-miR-6739-3p hsa-miR-6739-5p hsa-miR-6742-3p hsa-miR-6742-5p hsa-miR-6743-3p hsa-miR-6743-5p hsa-miR-6744-5p hsa-miR-6745 hsa-miR-6746-5p hsa-miR-6749-3p hsa-miR-6750-3p hsa-miR-6750-5p hsa-miR-6751-3p
hsa-miR-6752-3p hsa-miR-6753-5p hsa-miR-6754-3p hsa-miR-6754-5p hsa-miR-6756-3p hsa-miR-6756-5p hsa-miR-6757-3p hsa-miR-6758-3p hsa-miR-6758-5p hsa-miR-6760-3p hsa-miR-6760-5p hsa-miR-6761-5p hsa-miR-6762-3p hsa-miR-6763-5p hsa-miR-6764-3p hsa-miR-6764-5p hsa-miR-6766-3p hsa-miR-6766-5p hsa-miR-6768-5p hsa-miR-6769a-5p hsa-miR-6769b-3p hsa-miR-6769b-5p hsa-miR-6770-5p hsa-miR-6771-3p hsa-miR-6771-5p
hsa-miR-6772-3p hsa-miR-6773-3p hsa-miR-6774-5p hsa-miR-6775-3p hsa-miR-6775-5p hsa-miR-6776-3p hsa-miR-6778-3p hsa-miR-6779-3p hsa-miR-6779-5p hsa-miR-6780a-3p hsa-miR-6780a-5p hsa-miR-6780b-3p hsa-miR-6780b-5p hsa-miR-6782-5p hsa-miR-6783-3p hsa-miR-6783-5p hsa-miR-6784-3p hsa-miR-6785-5p hsa-miR-6787-3p hsa-miR-6787-5p hsa-miR-6788-5p hsa-miR-6790-3p hsa-miR-6791-5p hsa-miR-6792-3p hsa-miR-6792-5p
hsa-miR-6793-3p hsa-miR-6794-3p hsa-miR-6794-5p hsa-miR-6795-5p hsa-miR-6796-5p hsa-miR-6797-3p hsa-miR-6798-5p hsa-miR-6799-3p hsa-miR-6799-5p hsa-miR-6805-5p hsa-miR-6806-3p hsa-miR-6807-5p hsa-miR-6808-5p hsa-miR-6809-3p hsa-miR-6811-3p hsa-miR-6815-5p hsa-miR-6817-3p hsa-miR-6817-5p hsa-miR-6818-3p hsa-miR-6819-3p hsa-miR-6820-3p hsa-miR-6820-5p hsa-miR-6821-3p hsa-miR-6822-3p hsa-miR-6822-5p
hsa-miR-6823-3p hsa-miR-6824-3p hsa-miR-6825-5p hsa-miR-6826-3p hsa-miR-6827-3p hsa-miR-6828-5p hsa-miR-6829-5p hsa-miR-6830-5p hsa-miR-6831-5p hsa-miR-6832-3p hsa-miR-6832-5p hsa-miR-6833-3p hsa-miR-6834-5p hsa-miR-6835-3p hsa-miR-6837-3p hsa-miR-6837-5p hsa-miR-6838-5p hsa-miR-6840-3p hsa-miR-6842-3p hsa-miR-6843-3p hsa-miR-6844 hsa-miR-6845-3p hsa-miR-6847-3p hsa-miR-6848-3p hsa-miR-6849-3p
hsa-miR-6851-5p hsa-miR-6852-5p hsa-miR-6854-3p hsa-miR-6854-5p hsa-miR-6856-5p hsa-miR-6858-3p hsa-miR-6859-5p hsa-miR-6860 hsa-miR-6862-3p hsa-miR-6864-5p hsa-miR-6865-5p hsa-miR-6866-3p hsa-miR-6867-3p hsa-miR-6867-5p hsa-miR-6868-5p hsa-miR-6869-3p hsa-miR-6869-5p hsa-miR-6870-3p hsa-miR-6870-5p hsa-miR-6873-3p hsa-miR-6875-3p hsa-miR-6875-5p hsa-miR-6876-5p hsa-miR-6877-3p hsa-miR-6878-3p
hsa-miR-6878-5p hsa-miR-6879-5p hsa-miR-6880-5p hsa-miR-6881-3p hsa-miR-6882-3p hsa-miR-6883-5p hsa-miR-6884-5p hsa-miR-6885-3p hsa-miR-6885-5p hsa-miR-6887-5p hsa-miR-6889-3p hsa-miR-6890-3p hsa-miR-6892-3p hsa-miR-6892-5p hsa-miR-6893-3p hsa-miR-6893-5p hsa-miR-6894-3p hsa-miR-6895-3p hsa-miR-6895-5p hsa-miR-7-5p hsa-miR-7106-5p hsa-miR-7108-3p hsa-miR-7109-3p hsa-miR-7109-5p hsa-miR-7110-3p
hsa-miR-7111-3p hsa-miR-7111-5p hsa-miR-7113-3p hsa-miR-7113-5p hsa-miR-7151-3p hsa-miR-7152-5p hsa-miR-7154-5p hsa-miR-7155-3p hsa-miR-7157-3p hsa-miR-7157-5p hsa-miR-7158-3p hsa-miR-7160-5p hsa-miR-7162-3p hsa-miR-7162-5p hsa-miR-744-3p hsa-miR-744-5p hsa-miR-7515 hsa-miR-758-3p hsa-miR-758-5p hsa-miR-760 hsa-miR-761 hsa-miR-765 hsa-miR-766-3p hsa-miR-767-5p hsa-miR-769-3p
hsa-miR-7703 hsa-miR-7843-5p hsa-miR-7845-5p hsa-miR-7847-3p hsa-miR-7849-3p hsa-miR-7850-5p hsa-miR-7854-3p hsa-miR-7856-5p hsa-miR-7977 hsa-miR-802 hsa-miR-8052 hsa-miR-8054 hsa-miR-8057 hsa-miR-8059 hsa-miR-8060 hsa-miR-8061 hsa-miR-8063 hsa-miR-8064 hsa-miR-8066 hsa-miR-8069 hsa-miR-8070 hsa-miR-8072 hsa-miR-8073 hsa-miR-8075 hsa-miR-8077
hsa-miR-8079 hsa-miR-8081 hsa-miR-8084 hsa-miR-8085 hsa-miR-8087 hsa-miR-8485 hsa-miR-873-3p hsa-miR-873-5p hsa-miR-874-3p hsa-miR-875-3p hsa-miR-875-5p hsa-miR-876-3p hsa-miR-877-3p hsa-miR-877-5p hsa-miR-885-5p hsa-miR-887-5p hsa-miR-888-5p hsa-miR-889-5p hsa-miR-891a-3p hsa-miR-891b hsa-miR-892a hsa-miR-9-5p hsa-miR-921 hsa-miR-922 hsa-miR-924
hsa-miR-92a-3p hsa-miR-92b-3p hsa-miR-93-3p hsa-miR-93-5p hsa-miR-933 hsa-miR-936 hsa-miR-939-3p hsa-miR-939-5p hsa-miR-940 hsa-miR-942-3p hsa-miR-942-5p hsa-miR-943 hsa-miR-95-5p hsa-miR-96-5p hsa-miR-98-3p hsa-miR-98-5p

microRNA set: regulation of RNA splicing (GO:0043484)
